microRNA set: sensory perception of sour taste (GO:0050915)
Species: Mus musculus
Database: miEAA, GO Annotations indirect mature

microRNAs (4):
mmu-miR-425-5p, mmu-miR-301b-3p, mmu-miR-5116, mmu-miR-692
